Organism: Saccharomyces cerevisiae S288C
Source: Gene Ontology annotations
Aspect: biological process
Evidence codes: IBA biological aspect of ancestor; IDA direct assay; IEA electronic annotation; IGI genetic interaction; IMP mutant phenotype; IPI physical interaction; TAS traceable author statement

Genes annotated directly (13):
- DOT1 (histone methyltransferase DOT1): involved in, IGI with RAD18 PMID:17267293; IGI with RAD6 PMID:17267293
- HCS1 (ATP-dependent 5'-3' DNA helicase HCS1): involved in, IGI with RAD5 PMID:20463880; IMP PMID:20463880
- HTB1 (histone H2B): involved in, IGI with RAD30 PMID:11973294; IGI with REV1 PMID:11973294
- MMS2 (E2 ubiquitin-conjugating protein MMS2): involved in, IGI with UBC13 PMID:10089880; IMP PMID:10089880; IGI with RAD18 PMID:9576943; IGI with RAD6 PMID:9576943; 4 more
- NSE1 (Smc5-Smc6 complex subunit NSE1): involved in, IGI with RAD5 PMID:17923688; IGI with RAD52 PMID:17923688; IGI with RAD1 PMID:17923688
- PAN2 (poly(A)-specific ribonuclease): involved in, IGI with DUN1 PMID:11953437
- PAN3 (PAN-complex poly(A)-binding subunit PAN3): involved in, IGI with DUN1 PMID:11953437; IPI with DUN1 PMID:11953437
- POL30 (proliferating cell nuclear antigen): involved in, IGI with RAD6 PMID:8790390; IMP PMID:8790390
- POL31 (DNA-directed DNA polymerase delta subunit POL31): involved in, TAS PMID:9745046
- RAD18 (E3 ubiquitin-protein ligase RAD18): involved in, IEA; IBA
- RAD5 (DNA helicase RAD5): involved in, IDA PMID:17936713
- RAD52 (recombinase RAD52): involved in, IMP PMID:7038396
- UBC13 (E2 ubiquitin-conjugating protein UBC13): involved in, IGI with MMS2 PMID:10089880; IMP PMID:10089880; IBA

Complexes and other annotated entities (1):
- INO80 chromatin remodeling complex: involved in, IMP PMID:41083907

Further genes annotated to more specific terms (23):
CSM2, DPB2, DPB3, DPB4, HRQ1, IRC5, OGG1, PIF1, POL1, POL2, POL32, PSY3, RAD30, RAD55, RAD57, RAD6, REV1, REV3, REV7, RPO21, SHU1, SHU2, WSS1

GO term: DNA damage tolerance
A process that promotes the bypass of single-stranded DNA lesions encountered by DNA polymerases during DNA replication, thereby preventing replication fork stalling and allowing completion of DNA replication without removing the damage.
Identifier: GO:0006301
Synonyms: postreplication DNA repair; postreplication repair
Parent terms: is a DNA metabolic process; is a DNA damage response; part of DNA replication
Child terms with annotated genes: translesion synthesis (21); error-free postreplication DNA repair (10)
